microRNA set: CDK9
Species: Homo sapiens
Database: miEAA, TransmiR Transcription factors precursor

microRNAs (547):
hsa-mir-4440, hsa-mir-3134, hsa-mir-5187, hsa-mir-6770-3, hsa-mir-4520-1, hsa-mir-6769b, hsa-mir-659, hsa-mir-3157, hsa-mir-1307, hsa-mir-4444-1, hsa-mir-4757, hsa-mir-3941, hsa-mir-6821, hsa-mir-611, hsa-mir-5091, hsa-mir-638, hsa-mir-636, hsa-mir-4762, hsa-mir-6851, hsa-mir-423, hsa-mir-24-1, hsa-mir-3655, hsa-mir-3620, hsa-mir-6780a, hsa-mir-4721,
hsa-mir-3942, hsa-mir-1294, hsa-mir-647, hsa-mir-1825, hsa-mir-6759, hsa-mir-5194, hsa-mir-6728, hsa-mir-6070, hsa-mir-6878, hsa-mir-210, hsa-mir-3940, hsa-mir-4644, hsa-mir-6780b, hsa-mir-6749, hsa-mir-29c, hsa-mir-1843, hsa-mir-6789, hsa-mir-6837, hsa-mir-6866, hsa-mir-6506, hsa-mir-3153, hsa-mir-548al, hsa-mir-5009, hsa-mir-7112, hsa-mir-761,
hsa-mir-7845, hsa-mir-5696, hsa-mir-1972-1, hsa-mir-548v, hsa-mir-1181, hsa-mir-1343, hsa-mir-4515, hsa-mir-3610, hsa-mir-339, hsa-mir-1470, hsa-mir-1281, hsa-mir-3139, hsa-mir-3136, hsa-mir-6768, hsa-mir-3140, hsa-mir-8075, hsa-mir-4453, hsa-mir-6884, hsa-mir-2277, hsa-mir-564, hsa-mir-630, hsa-mir-6769a, hsa-mir-10396a, hsa-mir-1234, hsa-mir-4482,
hsa-mir-616, hsa-mir-7160, hsa-mir-4745, hsa-mir-4685, hsa-mir-7705, hsa-mir-1183, hsa-mir-6831, hsa-mir-4523, hsa-mir-6835, hsa-mir-6832, hsa-mir-3652, hsa-mir-5697, hsa-let-7g, hsa-mir-1205, hsa-mir-4441, hsa-mir-939, hsa-mir-1322, hsa-mir-548d-1, hsa-mir-12130, hsa-mir-4781, hsa-mir-6075, hsa-mir-25, hsa-mir-3651, hsa-mir-4658, hsa-mir-885,
hsa-mir-943, hsa-mir-4706, hsa-mir-762, hsa-mir-4690, hsa-mir-12122, hsa-mir-3115, hsa-mir-4448, hsa-mir-7974, hsa-mir-1285-1, hsa-mir-6894, hsa-mir-193a, hsa-mir-4518, hsa-mir-3654, hsa-mir-6863, hsa-mir-1303, hsa-mir-6840, hsa-mir-4539, hsa-mir-17, hsa-mir-4749, hsa-mir-6895, hsa-mir-3913-1, hsa-mir-3184, hsa-mir-23b, hsa-mir-1233-1, hsa-mir-4520-2,
hsa-mir-4766, hsa-mir-3657, hsa-mir-5706, hsa-mir-4647, hsa-mir-1292, hsa-mir-2467, hsa-mir-6751, hsa-mir-6859-3, hsa-mir-558, hsa-mir-6511a-1, hsa-mir-7976, hsa-mir-922, hsa-mir-4804, hsa-mir-7851, hsa-mir-33b, hsa-mir-130b, hsa-mir-18a, hsa-mir-8077, hsa-mir-10395, hsa-mir-591, hsa-mir-5089, hsa-mir-6770-1, hsa-mir-6719, hsa-mir-4635, hsa-mir-3691,
hsa-mir-568, hsa-mir-6869, hsa-mir-7109, hsa-mir-30d, hsa-mir-3680-2, hsa-mir-3192, hsa-mir-4654, hsa-mir-760, hsa-mir-3614, hsa-mir-4796, hsa-mir-2909, hsa-mir-6873, hsa-mir-4753, hsa-mir-1244-1, hsa-mir-4680, hsa-mir-103a-2, hsa-mir-6733, hsa-mir-22, hsa-mir-6776, hsa-mir-4771-2, hsa-mir-637, hsa-mir-3165, hsa-mir-6797, hsa-mir-29b-2, hsa-mir-6849,
hsa-mir-6736, hsa-mir-4765, hsa-mir-30e, hsa-mir-5006, hsa-mir-7161, hsa-let-7i, hsa-mir-4784, hsa-mir-4665, hsa-mir-3138, hsa-mir-3143, hsa-mir-6782, hsa-mir-4751, hsa-mir-6836, hsa-mir-4315-1, hsa-mir-1306, hsa-mir-7150, hsa-mir-378j, hsa-mir-6511b-1, hsa-mir-3611, hsa-mir-6838, hsa-mir-6800, hsa-mir-5001, hsa-mir-4434, hsa-mir-580, hsa-mir-4673,
hsa-mir-10398, hsa-mir-5692c-2, hsa-mir-4425, hsa-mir-5703, hsa-mir-3692, hsa-mir-548bb, hsa-mir-6798, hsa-mir-4638, hsa-mir-26b, hsa-mir-648, hsa-mir-548e, hsa-mir-548u, hsa-mir-6748, hsa-mir-5585, hsa-mir-5004, hsa-mir-6802, hsa-mir-4677, hsa-mir-3128, hsa-mir-6735, hsa-mir-4750, hsa-mir-6834, hsa-mir-1302-11, hsa-mir-6825, hsa-mir-21, hsa-mir-579,
hsa-mir-4726, hsa-mir-3677, hsa-mir-6850, hsa-mir-7113, hsa-mir-5047, hsa-mir-1972-2, hsa-mir-6512, hsa-mir-4512, hsa-mir-6874, hsa-mir-15b, hsa-mir-6852, hsa-mir-3064, hsa-mir-556, hsa-mir-4723, hsa-mir-619, hsa-mir-4514, hsa-mir-146a, hsa-mir-320b-2, hsa-mir-4786, hsa-mir-4754, hsa-mir-6740, hsa-mir-6791, hsa-mir-3150a, hsa-mir-4449, hsa-mir-3180-3,
hsa-mir-6889, hsa-mir-5587, hsa-mir-6856, hsa-mir-641, hsa-mir-3180-1, hsa-mir-4438, hsa-mir-1278, hsa-mir-6877, hsa-mir-3188, hsa-mir-5690, hsa-mir-597, hsa-mir-6803, hsa-mir-3202-1, hsa-mir-4292, hsa-mir-6516, hsa-mir-550a-3, hsa-mir-8055, hsa-mir-3605, hsa-mir-609, hsa-mir-5087, hsa-mir-4519, hsa-mir-3122, hsa-mir-3130-2, hsa-mir-6892, hsa-mir-6804,
hsa-mir-6793, hsa-mir-1538, hsa-mir-4506, hsa-mir-4728, hsa-mir-4795, hsa-mir-4256, hsa-mir-5695, hsa-mir-671, hsa-mir-1226, hsa-mir-6777, hsa-mir-4744, hsa-mir-935, hsa-mir-6514, hsa-mir-6775, hsa-mir-589, hsa-mir-2355, hsa-mir-933, hsa-mir-499a, hsa-mir-6750, hsa-mir-3158-1, hsa-mir-8072, hsa-mir-6810, hsa-mir-6742, hsa-mir-4511, hsa-mir-3912,
hsa-mir-1290, hsa-mir-4504, hsa-mir-6508, hsa-mir-1271, hsa-mir-3648-2, hsa-mir-5094, hsa-mir-635, hsa-mir-5188, hsa-mir-6737, hsa-mir-6757, hsa-mir-6812, hsa-mir-1204, hsa-mir-4485, hsa-mir-1180, hsa-mir-6807, hsa-mir-4258, hsa-mir-32, hsa-mir-6741, hsa-mir-4263, hsa-mir-4782, hsa-mir-6079, hsa-mir-10392, hsa-mir-6786, hsa-mir-153-1, hsa-mir-562,
hsa-mir-3180-2, hsa-mir-4517, hsa-mir-550a-2, hsa-mir-6785, hsa-mir-3146, hsa-mir-4774, hsa-mir-4496, hsa-mir-6796, hsa-mir-6731, hsa-mir-3127, hsa-mir-629, hsa-mir-4651, hsa-mir-4659b, hsa-mir-5582, hsa-mir-4646, hsa-mir-335, hsa-mir-4674, hsa-mir-4437, hsa-mir-4326, hsa-mir-6727, hsa-mir-548ar, hsa-mir-4663, hsa-mir-7106, hsa-mir-6125, hsa-mir-6879,
hsa-mir-4720, hsa-mir-6883, hsa-mir-3181, hsa-mir-6783, hsa-mir-6766, hsa-mir-3960, hsa-mir-7108, hsa-mir-10394, hsa-mir-3160-1, hsa-mir-664b, hsa-mir-6848, hsa-mir-6885, hsa-mir-6799, hsa-mir-93, hsa-mir-6801, hsa-mir-6890, hsa-mir-4657, hsa-mir-4734, hsa-mir-4730, hsa-mir-544b, hsa-mir-3121, hsa-mir-4507, hsa-mir-555, hsa-mir-5787, hsa-mir-1207,
hsa-mir-4667, hsa-mir-1914, hsa-mir-6747, hsa-mir-1203, hsa-mir-146b, hsa-mir-765, hsa-mir-6855, hsa-mir-1184-1, hsa-mir-937, hsa-mir-200c, hsa-mir-6124, hsa-mir-6739, hsa-mir-27b, hsa-mir-148a, hsa-mir-6781, hsa-mir-4467, hsa-mir-1539, hsa-mir-6529, hsa-mir-2278, hsa-mir-1304, hsa-mir-1225, hsa-mir-6790, hsa-mir-6862-1, hsa-mir-7847, hsa-mir-140,
hsa-mir-4738, hsa-mir-6816, hsa-mir-6743, hsa-mir-320e, hsa-mir-361, hsa-mir-6853, hsa-mir-3150b, hsa-mir-3662, hsa-mir-12126, hsa-mir-1909, hsa-mir-4681, hsa-mir-7111, hsa-mir-324, hsa-mir-301b, hsa-mir-921, hsa-mir-4676, hsa-mir-4727, hsa-mir-1302-2, hsa-mir-1248, hsa-mir-632, hsa-mir-6876, hsa-mir-3198-2, hsa-mir-4498, hsa-mir-12119, hsa-mir-6773,
hsa-mir-4695, hsa-mir-3180-5, hsa-mir-7850, hsa-mir-4668, hsa-mir-141, hsa-mir-1236, hsa-mir-6868, hsa-mir-593, hsa-mir-19b-1, hsa-mir-30c-1, hsa-mir-10397, hsa-mir-6847, hsa-mir-4743, hsa-mir-484, hsa-mir-4306, hsa-mir-4660, hsa-mir-550a-1, hsa-mir-128-1, hsa-mir-4666a, hsa-mir-4716, hsa-mir-3667, hsa-mir-6515, hsa-mir-553, hsa-mir-4691, hsa-mir-6778,
hsa-mir-612, hsa-mir-6755, hsa-mir-1227, hsa-mir-3198-1, hsa-mir-101-2, hsa-mir-30b, hsa-mir-6854, hsa-mir-3199-2, hsa-mir-19a, hsa-mir-186, hsa-mir-106b, hsa-mir-1291, hsa-mir-548o-2, hsa-mir-663a, hsa-mir-505, hsa-mir-2861, hsa-mir-6501, hsa-mir-664a, hsa-mir-3142, hsa-mir-6752, hsa-mir-4999, hsa-mir-590, hsa-mir-4659a, hsa-mir-1229, hsa-mir-548aw,
hsa-mir-548t, hsa-mir-644a, hsa-mir-596, hsa-mir-4688, hsa-mir-1302-3, hsa-mir-3618, hsa-mir-3661, hsa-mir-3928, hsa-mir-4748, hsa-mir-3649, hsa-mir-4295, hsa-mir-6758, hsa-mir-6806, hsa-mir-628, hsa-mir-4793, hsa-mir-6862-2, hsa-mir-320a, hsa-mir-1206, hsa-mir-10399, hsa-mir-8074, hsa-mir-3658, hsa-mir-1289-1, hsa-mir-6090, hsa-mir-6882, hsa-mir-7-1,
hsa-mir-20a, hsa-mir-1302-9, hsa-mir-6842, hsa-mir-940, hsa-mir-4755, hsa-mir-95, hsa-mir-877, hsa-mir-4797, hsa-mir-5088, hsa-mir-6081, hsa-mir-1255b-2, hsa-mir-1288, hsa-mir-4761, hsa-mir-6844, hsa-mir-3124, hsa-mir-6859-1, hsa-mir-6133, hsa-mir-4742, hsa-mir-148b, hsa-mir-151a, hsa-mir-3917, hsa-mir-548j, hsa-mir-6505, hsa-mir-658, hsa-mir-1249,
hsa-mir-661, hsa-mir-3162, hsa-mir-3175, hsa-mir-601, hsa-mir-12127, hsa-mir-1302-10, hsa-mir-4779, hsa-mir-4641, hsa-mir-92a-1, hsa-mir-5090, hsa-mir-4639, hsa-mir-16-2, hsa-mir-4714, hsa-mir-627, hsa-mir-3176, hsa-mir-4538, hsa-mir-626, hsa-mir-3137, hsa-mir-103a-1, hsa-mir-3177, hsa-mir-7110, hsa-mir-4315-2
